# Elevated expression in Neutrophils (cell type) (part 3 of 3)

Organism: Homo sapiens
Source: Human Protein Atlas

Genes, continued:
- PTGS2: (cell type enhanced, 1508.5 nCPM)
- PTK2B (protein tyrosine kinase 2 beta): (cell type enhanced, 1387.8 nCPM)
- PTP4A2: (cell type enhanced, 280.8 nCPM)
- PTPN12: (cell type enhanced, 2006.8 nCPM)
- PTPN22: (cell type enhanced, 193.8 nCPM)
- PTPN6 (protein tyrosine phosphatase non-receptor type 6): (cell type enhanced, 360.9 nCPM)
- PTPN7 (protein tyrosine phosphatase non-receptor type 7): (cell type enhanced, 60.3 nCPM)
- PTPRC: (cell type enriched, 4182.4 nCPM)
- PTPRE: (cell type enhanced, 1931.9 nCPM)
- PTPRJ: (cell type enhanced, 3323.0 nCPM)
- PTX3: (cell type enhanced, 79.3 nCPM)
- PXK: (cell type enhanced, 568.8 nCPM)
- PXN: (cell type enhanced, 539.4 nCPM)
- PXT1: (cell type enhanced, 18.6 nCPM)
- PYCARD: (cell type enhanced, 327.8 nCPM)
- PYGL: (cell type enhanced, 1659.3 nCPM)
- QKI: (cell type enhanced, 3082.4 nCPM)
- QPCT: (group enriched, 459.8 nCPM)
- QTGAL: (cell type enhanced, 42.4 nCPM)
- QTMAN: (cell type enhanced, 1273.3 nCPM)
- R3HDM4: (cell type enhanced, 604.2 nCPM)
- RAB11FIP1: (cell type enhanced, 1173.8 nCPM)
- RAB19: (cell type enhanced, 20.5 nCPM)
- RAB1A: (cell type enhanced, 2120.8 nCPM)
- RAB20: (cell type enhanced, 421.2 nCPM)
- RAB21: (cell type enhanced, 766.5 nCPM)
- RAB27A: (cell type enhanced, 1394.0 nCPM)
- RAB2A: (cell type enhanced, 1168.2 nCPM)
- RAB31: (cell type enhanced, 2273.6 nCPM)
- RAB32: (cell type enhanced, 228.3 nCPM)
- RAB33B: (cell type enhanced, 107.4 nCPM)
- RAB35: (cell type enhanced, 109.5 nCPM)
- RAB3D: (cell type enhanced, 76.7 nCPM)
- RAB5A: (cell type enhanced, 548.4 nCPM)
- RAB7A: (cell type enhanced, 2578.7 nCPM)
- RAB8B: (cell type enhanced, 1695.9 nCPM)
- RAC2 (Rac family small GTPase 2): (cell type enhanced, 768.3 nCPM)
- RAD23B: (cell type enhanced, 668.3 nCPM)
- RAF1: (cell type enhanced, 859.1 nCPM)
- RALB: (cell type enhanced, 910.2 nCPM)
- RALGAPA2: (cell type enhanced, 3116.4 nCPM)
- RANBP9: (cell type enhanced, 488.0 nCPM)
- RAP1A: (cell type enhanced, 1211.2 nCPM)
- RAP1B: (cell type enhanced, 1007.3 nCPM)
- RAP1GAP2: (cell type enhanced, 915.5 nCPM)
- RAP2C: (cell type enhanced, 202.5 nCPM)
- RAPGEF1: (cell type enhanced, 712.9 nCPM)
- RAPGEF2: (cell type enhanced, 953.7 nCPM)
- RAPSN: (cell type enhanced, 8.7 nCPM)
- RARA: (cell type enhanced, 281.0 nCPM)
- RASA2: (cell type enhanced, 1229.0 nCPM)
- RASAL3: (cell type enhanced, 42.1 nCPM)
- RASGEF1A: (cell type enhanced, 24.2 nCPM)
- RASGRP4: (cell type enriched, 218.8 nCPM)
- RASSF2: (cell type enhanced, 1212.7 nCPM)
- RASSF3: (cell type enhanced, 1471.0 nCPM)
- RASSF5: (cell type enhanced, 428.4 nCPM)
- RB1CC1: (cell type enhanced, 719.8 nCPM)
- RBKS: (cell type enhanced, 211.8 nCPM)
- RBM22: (cell type enhanced, 127.3 nCPM)
- RBM23: (cell type enhanced, 381.5 nCPM)
- RBM47: (cell type enhanced, 4921.4 nCPM)
- RBMS1: (cell type enhanced, 972.4 nCPM)
- RBPJ: (cell type enhanced, 1204.0 nCPM)
- RC3H1: (cell type enhanced, 827.8 nCPM)
- RCBTB2: (cell type enhanced, 101.2 nCPM)
- RCOR1: (cell type enhanced, 805.3 nCPM)
- RCSD1 (RCSD domain containing 1): (cell type enhanced, 307.5 nCPM)
- REL: (cell type enhanced, 1082.3 nCPM)
- RELB: (cell type enhanced, 625.2 nCPM)
- RELL1: (cell type enhanced, 525.7 nCPM)
- RELT: (cell type enhanced, 144.9 nCPM)
- REM2: (cell type enhanced, 21.1 nCPM)
- RENBP: (cell type enhanced, 35.6 nCPM)
- REPS2: (cell type enriched, 1059.9 nCPM)
- RESF1: (cell type enriched, 2511.5 nCPM)
- RFFL: (cell type enhanced, 75.0 nCPM)
- RFLNB: (cell type enhanced, 5.5 nCPM)
- RFX2: (cell type enhanced, 448.7 nCPM)
- RGL4: (group enriched, 236.8 nCPM)
- RGS14: (cell type enhanced, 123.0 nCPM)
- RGS19: (cell type enhanced, 273.7 nCPM)
- RGS2 (regulator of G protein signaling 2): (cell type enhanced, 2604.6 nCPM)
- RHBDF2: (cell type enhanced, 73.9 nCPM)
- RHOG (ras homolog family member G): (cell type enhanced, 894.9 nCPM)
- RHOH: (cell type enhanced, 357.3 nCPM)
- RHOT1: (cell type enhanced, 340.6 nCPM)
- RICTOR: (cell type enhanced, 1005.8 nCPM)
- RILPL2: (cell type enriched, 3537.8 nCPM)
- RIN3: (cell type enhanced, 626.6 nCPM)
- RIOK3: (cell type enhanced, 608.7 nCPM)
- RIPK3: (cell type enhanced, 1.7 nCPM)
- RIPOR2: (group enriched, 7916.5 nCPM)
- RIT1: (cell type enhanced, 344.0 nCPM)
- RLF: (cell type enhanced, 708.6 nCPM)
- RLIM: (cell type enhanced, 191.0 nCPM)
- RNASE6 (ribonuclease A family member 6): (cell type enhanced, 171.2 nCPM)
- RNASEL: (cell type enhanced, 50.0 nCPM)
- RNASET2: (cell type enhanced, 274.9 nCPM)
- RNF10: (cell type enhanced, 596.2 nCPM)
- RNF103-CHMP3: (cell type enhanced, 44.5 nCPM)
- RNF11: (cell type enhanced, 347.6 nCPM)
- RNF13: (cell type enhanced, 1686.1 nCPM)
- RNF130: (cell type enhanced, 1382.5 nCPM)
- RNF135: (cell type enhanced, 76.7 nCPM)
- RNF144B: (cell type enhanced, 3933.9 nCPM)
- RNF146: (cell type enhanced, 173.1 nCPM)
- RNF149: (cell type enriched, 6808.1 nCPM)
- RNF166: (cell type enhanced, 153.0 nCPM)
- RNF175: (cell type enhanced, 87.2 nCPM)
- RNF185: (cell type enhanced, 152.9 nCPM)
- RNF19B: (cell type enriched, 1022.8 nCPM)
- RNF213: (cell type enhanced, 659.8 nCPM)
- RNF24: (group enriched, 2568.5 nCPM)
- ROCK1: (cell type enhanced, 1713.9 nCPM)
- RP2: (cell type enhanced, 524.8 nCPM)
- RPGR: (cell type enhanced, 273.4 nCPM)
- RPH3A: (cell type enhanced, 244.9 nCPM)
- RPS6KA3: (cell type enhanced, 1334.8 nCPM)
- RRAGD: (cell type enhanced, 164.7 nCPM)
- RRM2B: (cell type enhanced, 141.7 nCPM)
- RRP12: (cell type enhanced, 284.8 nCPM)
- RSBN1: (cell type enhanced, 285.9 nCPM)
- RTF2: (cell type enhanced, 563.4 nCPM)
- RTN3 (reticulon 3): (cell type enhanced, 1878.3 nCPM)
- RTN4 (reticulon 4): (cell type enhanced, 2066.2 nCPM)
- RUBCNL: (cell type enhanced, 847.2 nCPM)
- RXRA: (cell type enhanced, 313.7 nCPM)
- S100A11 (S100 calcium binding protein A11): (cell type enhanced, 7787.5 nCPM)
- S100A12: (cell type enhanced, 6920.4 nCPM)
- S100A4: (cell type enhanced, 4487.0 nCPM)
- S100P: (cell type enhanced, 1944.7 nCPM)
- S100Z: (cell type enhanced, 68.0 nCPM)
- S1PR4: (cell type enhanced, 290.9 nCPM)
- SAMD4B: (cell type enhanced, 364.4 nCPM)
- SAMD8: (cell type enhanced, 400.5 nCPM)
- SAMSN1: (cell type enriched, 14700.2 nCPM)
- SAMTOR: (cell type enhanced, 202.4 nCPM)
- SAP30BP: (cell type enhanced, 316.9 nCPM)
- SASH3: (cell type enhanced, 193.4 nCPM)
- SAT1: (cell type enhanced, 8489.6 nCPM)
- SBF2: (cell type enhanced, 1986.0 nCPM)
- SBNO1: (cell type enhanced, 294.5 nCPM)
- SCGB1D1: (cell type enhanced, 13.4 nCPM)
- SCLT1: (cell type enhanced, 1017.4 nCPM)
- SCML4: (cell type enhanced, 75.6 nCPM)
- SCN1B: (cell type enhanced, 47.4 nCPM)
- SCN5A: (cell type enhanced, 41.9 nCPM)
- SDCBP: (cell type enhanced, 3303.2 nCPM)
- SEC14L1: (cell type enhanced, 1193.8 nCPM)
- SEC22B: (cell type enhanced, 165.3 nCPM)
- SEC23B: (cell type enhanced, 186.4 nCPM)
- SEC24B: (cell type enhanced, 418.4 nCPM)
- SEC61A2: (cell type enhanced, 88.9 nCPM)
- SECTM1: (cell type enhanced, 134.1 nCPM)
- SELL: (cell type enriched, 1390.5 nCPM)
- SELPLG: (cell type enhanced, 449.0 nCPM)
- SEMA4D: (cell type enhanced, 756.5 nCPM)
- SEMA6B: (cell type enhanced, 55.7 nCPM)
- SERINC1: (cell type enhanced, 603.2 nCPM)
- SERINC3: (cell type enhanced, 766.7 nCPM)
- SERPINB1: (cell type enhanced, 1391.7 nCPM)
- SERPINB8: (cell type enhanced, 50.9 nCPM)
- SETD1B: (cell type enhanced, 73.2 nCPM)
- SF3A1: (cell type enhanced, 132.9 nCPM)
- SFT2D1: (cell type enhanced, 450.1 nCPM)
- SGTB: (cell type enhanced, 113.8 nCPM)
- SH2B2: (cell type enhanced, 205.4 nCPM)
- SH2D3C: (cell type enhanced, 320.1 nCPM)
- SH2D4B: (cell type enhanced, 10.4 nCPM)
- SH3BP2: (cell type enhanced, 180.0 nCPM)
- SH3BP5: (cell type enhanced, 795.1 nCPM)
- SH3BP5L: (cell type enhanced, 34.4 nCPM)
- SH3GLB1: (cell type enhanced, 1166.1 nCPM)
- SH3KBP1: (cell type enhanced, 1676.0 nCPM)
- SHISA5: (cell type enhanced, 365.3 nCPM)
- SHISAL2A: (cell type enhanced, 34.2 nCPM)
- SHKBP1 (SH3KBP1 binding protein 1): (cell type enriched, 511.4 nCPM)
- SHOC1: (cell type enhanced, 203.3 nCPM)
- SHOC2: (cell type enhanced, 1192.7 nCPM)
- SIGLEC10: (cell type enhanced, 63.8 nCPM)
- SIGLEC12: (cell type enhanced, 1.8 nCPM)
- SIGLEC14: (cell type enhanced, 8.9 nCPM)
- SIGLEC5: (group enriched, 424.2 nCPM)
- SIGLEC7: (cell type enhanced, 11.9 nCPM)
- SIGLEC9: (cell type enhanced, 226.9 nCPM)
- SIK3: (cell type enhanced, 3412.0 nCPM)
- SIN3A: (cell type enhanced, 244.6 nCPM)
- SIPA1: (cell type enhanced, 161.3 nCPM)
- SIPA1L1: (cell type enhanced, 3404.9 nCPM)
- SIPA1L2: (cell type enhanced, 1155.9 nCPM)
- SIRPA: (cell type enhanced, 800.7 nCPM)
- SIRPB1: (cell type enhanced, 11.2 nCPM)
- SIRPB2: (cell type enhanced, 279.6 nCPM)
- SIRT5: (cell type enhanced, 138.9 nCPM)
- SKAP2: (cell type enhanced, 2041.6 nCPM)
- SKI: (cell type enhanced, 378.7 nCPM)
- SKIL: (cell type enhanced, 970.4 nCPM)
- SLA: (cell type enriched, 1982.6 nCPM)
- SLAMF7: (cell type enhanced, 30.7 nCPM)
- SLC11A1: (group enriched, 2203.5 nCPM)
- SLC12A6: (cell type enriched, 2078.3 nCPM)
- SLC12A9: (cell type enhanced, 94.9 nCPM)
- SLC15A3 (solute carrier family 15 member 3): (cell type enhanced, 238.4 nCPM)
- SLC15A4 (solute carrier family 15 member 4): (cell type enhanced, 390.8 nCPM)
- SLC16A3: (cell type enhanced, 849.6 nCPM)
- SLC16A6: (cell type enhanced, 158.9 nCPM)
- SLC19A1: (cell type enhanced, 139.8 nCPM)
- SLC22A13: (cell type enhanced, 6.9 nCPM)
- SLC22A15: (cell type enhanced, 630.1 nCPM)
- SLC22A4: (cell type enhanced, 264.8 nCPM)
- SLC25A13: (cell type enhanced, 469.9 nCPM)
- SLC25A37: (cell type enhanced, 4649.5 nCPM)
- SLC25A40 (solute carrier family 25 member 40): (cell type enhanced, 131.4 nCPM)
- SLC25A44: (cell type enhanced, 116.7 nCPM)
- SLC26A8: (group enriched, 268.2 nCPM)
- SLC2A14: (cell type enhanced, 38.6 nCPM)
- SLC2A3: (cell type enhanced, 2917.4 nCPM)
- SLC31A2: (cell type enhanced, 122.3 nCPM)
- SLC35E3: (cell type enhanced, 198.3 nCPM)
- SLC36A1: (cell type enhanced, 109.4 nCPM)
- SLC36A4 (solute carrier family 36 member 4): (cell type enhanced, 537.1 nCPM)
- SLC37A3: (cell type enhanced, 300.9 nCPM)
- SLC44A2: (cell type enhanced, 356.3 nCPM)
- SLC45A4: (cell type enhanced, 831.4 nCPM)
- SLC49A4 (solute carrier family 49 member 4): (cell type enhanced, 1105.6 nCPM)
- SLC51A: (cell type enhanced, 58.6 nCPM)
- SLC66A2: (cell type enhanced, 293.2 nCPM)
- SLC6A6: (cell type enhanced, 1043.7 nCPM)
- SLC71A2: (cell type enhanced, 278.4 nCPM)
- SLC7A5: (cell type enhanced, 266.6 nCPM)
- SLC7A7: (cell type enhanced, 120.4 nCPM)
- SLC8A1: (group enriched, 8664.3 nCPM)
- SLC9A1: (cell type enhanced, 312.5 nCPM)
- SLC9A8: (group enriched, 957.5 nCPM)
- SLC9D1: (cell type enhanced, 309.5 nCPM)
- SLCO3A1: (cell type enhanced, 2014.7 nCPM)
- SLCO4C1: (cell type enhanced, 197.7 nCPM)
- SLF1: (cell type enhanced, 152.5 nCPM)
- SLMAP: (cell type enhanced, 772.2 nCPM)
- SLU7: (cell type enhanced, 193.5 nCPM)
- SMAP2: (cell type enriched, 4946.2 nCPM)
- SMARCD3: (cell type enhanced, 107.1 nCPM)
- SMCHD1: (cell type enriched, 6076.2 nCPM)
- SMG7: (cell type enhanced, 428.7 nCPM)
- SMPDL3B: (cell type enhanced, 87.3 nCPM)
- SNAI3: (cell type enhanced, 25.0 nCPM)
- SNIP1: (cell type enhanced, 107.0 nCPM)
- SNRK: (cell type enhanced, 827.5 nCPM)
- SNX10: (cell type enhanced, 1029.3 nCPM)
- SNX11: (cell type enhanced, 44.1 nCPM)
- SNX13: (cell type enhanced, 355.4 nCPM)
- SNX18: (cell type enhanced, 202.5 nCPM)
- SNX20: (cell type enhanced, 65.8 nCPM)
- SNX27: (cell type enhanced, 527.1 nCPM)
- SOCS3: (cell type enhanced, 406.0 nCPM)
- SOD2: (cell type enhanced, 12523.7 nCPM)
- SORL1: (cell type enhanced, 4912.5 nCPM)
- SORT1: (cell type enhanced, 408.7 nCPM)
- SOS2: (cell type enhanced, 1844.9 nCPM)
- SP1 (Sp1 transcription factor): (cell type enhanced, 204.8 nCPM)
- SP100: (cell type enhanced, 1032.3 nCPM)
- SP110: (cell type enhanced, 538.7 nCPM)
- SP3 (Sp3 transcription factor): (cell type enhanced, 919.6 nCPM)
- SPAG9: (cell type enhanced, 2267.0 nCPM)
- SPAST: (cell type enhanced, 212.9 nCPM)
- SPATA2L (spermatogenesis associated 2 like): (cell type enhanced, 57.1 nCPM)
- SPDYA: (cell type enhanced, 357.1 nCPM)
- SPG11 (SPG11 vesicle trafficking associated, spatacsin): (cell type enhanced, 516.9 nCPM)
- SPI1: (cell type enhanced, 1363.9 nCPM)
- SPINK8 (serine peptidase inhibitor Kazal type 8 (putative)): (cell type enhanced, 11.4 nCPM)
- SPOPL: (cell type enhanced, 610.3 nCPM)
- SPPL2A (signal peptide peptidase like 2A): (cell type enhanced, 414.2 nCPM)
- SPRY3: (cell type enhanced, 153.9 nCPM)
- SPTLC2 (serine palmitoyltransferase long chain base subunit 2): (cell type enhanced, 1178.6 nCPM)
- SPTY2D1: (cell type enhanced, 207.6 nCPM)
- SQOR: (cell type enhanced, 185.9 nCPM)
- SRBD1: (cell type enhanced, 267.3 nCPM)
- SRGN: (cell type enhanced, 24234.5 nCPM)
- SRPK1: (cell type enhanced, 2212.5 nCPM)
- SRPK2 (SRSF protein kinase 2): (cell type enhanced, 2230.6 nCPM)
- SRXN1 (sulfiredoxin 1): (cell type enhanced, 3.5 nCPM)
- SSH1: (cell type enhanced, 352.9 nCPM)
- SSH2 (slingshot protein phosphatase 2): (cell type enhanced, 5621.6 nCPM)
- ST20-MTHFS: (cell type enhanced, 14.9 nCPM)
- ST3GAL1 (ST3 beta-galactoside alpha-2,3-sialyltransferase 1): (cell type enhanced, 310.9 nCPM)
- ST3GAL2: (cell type enhanced, 371.6 nCPM)
- ST6GALNAC2: (cell type enhanced, 114.6 nCPM)
- ST6GALNAC3: (cell type enhanced, 3519.9 nCPM)
- ST8SIA4: (cell type enhanced, 717.5 nCPM)
- STAG1 (STAG1 cohesin complex component): (cell type enhanced, 1432.2 nCPM)
- STAG2: (cell type enhanced, 932.7 nCPM)
- STAT3: (cell type enhanced, 2979.0 nCPM)
- STAT4: (cell type enhanced, 265.8 nCPM)
- STAT5A: (cell type enhanced, 145.3 nCPM)
- STAT5B: (cell type enriched, 1497.8 nCPM)
- STAT6: (cell type enhanced, 342.6 nCPM)
- STEAP4: (cell type enhanced, 826.0 nCPM)
- STIM1: (cell type enhanced, 723.8 nCPM)
- STK10: (cell type enhanced, 1534.1 nCPM)
- STK17A: (cell type enhanced, 530.7 nCPM)
- STK17B: (cell type enhanced, 3217.0 nCPM)
- STK26: (cell type enhanced, 185.9 nCPM)
- STK38: (cell type enhanced, 601.2 nCPM)
- STK38L: (cell type enhanced, 655.3 nCPM)
- STK4: (cell type enhanced, 1741.0 nCPM)
- STK40: (cell type enhanced, 691.5 nCPM)
- STOM: (cell type enhanced, 456.6 nCPM)
- STX11: (cell type enhanced, 919.0 nCPM)
- STX3: (cell type enhanced, 754.5 nCPM)
- STX6: (cell type enhanced, 124.8 nCPM)
- STX7: (cell type enhanced, 387.1 nCPM)
- STXBP2: (cell type enhanced, 901.0 nCPM)
- STXBP3: (cell type enhanced, 392.4 nCPM)
- STXBP5: (cell type enhanced, 1611.8 nCPM)
- SUCO: (cell type enhanced, 358.7 nCPM)
- SULF2: (cell type enhanced, 320.6 nCPM)
- SULT1B1: (cell type enhanced, 508.8 nCPM)
- SUPT6H: (cell type enhanced, 344.9 nCPM)
- SUSD6: (cell type enriched, 1672.3 nCPM)
- SVIL: (cell type enhanced, 2215.9 nCPM)
- SWT1: (cell type enhanced, 152.5 nCPM)
- SYAP1: (cell type enhanced, 2222.1 nCPM)
- SYCP2: (cell type enhanced, 88.6 nCPM)
- SYK (spleen associated tyrosine kinase): (cell type enhanced, 861.4 nCPM)
- SYNE1: (cell type enhanced, 2250.0 nCPM)
- SYNE2: (cell type enhanced, 1744.6 nCPM)
- SYNJ1: (cell type enhanced, 455.9 nCPM)
- SYTL3 (synaptotagmin like 3): (cell type enhanced, 1072.4 nCPM)
- TAAR1: (group enriched, 6.4 nCPM)
- TAB2: (cell type enhanced, 798.0 nCPM)
- TACC3: (cell type enhanced, 186.2 nCPM)
- TAF13: (cell type enhanced, 203.2 nCPM)
- TAFA2: (cell type enhanced, 755.1 nCPM)
- TAGAP: (cell type enriched, 837.4 nCPM)
- TALDO1: (cell type enhanced, 1218.3 nCPM)
- TANK: (cell type enhanced, 1955.1 nCPM)
- TAOK3: (cell type enhanced, 1447.5 nCPM)
- TASL: (cell type enhanced, 58.6 nCPM)
- TBC1D1: (cell type enhanced, 996.1 nCPM)
- TBC1D10C: (cell type enhanced, 72.1 nCPM)
- TBC1D14: (cell type enhanced, 894.7 nCPM)
- TBC1D15: (cell type enhanced, 485.5 nCPM)
- TBC1D2: (cell type enhanced, 116.7 nCPM)
- TBC1D23 (TBC1 domain family member 23): (cell type enhanced, 297.2 nCPM)
- TBC1D7: (cell type enhanced, 163.2 nCPM)
- TBC1D8 (TBC1 domain family member 8): (cell type enhanced, 694.7 nCPM)
- TBK1: (cell type enhanced, 491.6 nCPM)
- TBKBP1: (cell type enhanced, 35.1 nCPM)
- TBL1X: (cell type enhanced, 1835.5 nCPM)
- TBXAS1: (cell type enhanced, 2238.6 nCPM)
- TCIRG1: (cell type enhanced, 169.0 nCPM)
- TCP11L2: (cell type enhanced, 226.7 nCPM)
- TDP2: (cell type enhanced, 336.8 nCPM)
- TDRD9: (cell type enhanced, 412.6 nCPM)
- TECPR2 (tectonin beta-propeller repeat containing 2): (cell type enriched, 1480.6 nCPM)
- TENM1: (cell type enhanced, 1060.0 nCPM)
- TET2: (cell type enhanced, 1878.4 nCPM)
- TET3: (cell type enhanced, 616.0 nCPM)
- TEX28 (testis expressed 28): (cell type enhanced, 1.6 nCPM)
- TFDP1: (cell type enhanced, 348.9 nCPM)
- TFE3: (cell type enhanced, 187.6 nCPM)
- TFEB: (cell type enhanced, 137.6 nCPM)
- TG: (cell type enhanced, 322.5 nCPM)
- TGFA: (cell type enhanced, 146.0 nCPM)
- TGFB1: (cell type enhanced, 497.6 nCPM)
- TGFBR1: (cell type enhanced, 230.5 nCPM)
- TGFBR2: (cell type enhanced, 767.3 nCPM)
- THAP9: (cell type enhanced, 69.3 nCPM)
- THEMIS2: (cell type enhanced, 377.7 nCPM)
- THOC5: (cell type enhanced, 76.6 nCPM)
- TIMP2: (cell type enhanced, 739.4 nCPM)
- TK2: (cell type enhanced, 61.7 nCPM)
- TKT: (cell type enhanced, 790.7 nCPM)
- TLE3: (cell type enriched, 595.7 nCPM)
- TLE4: (cell type enhanced, 1303.7 nCPM)
- TLR1: (cell type enhanced, 547.3 nCPM)
- TLR10: (group enriched, 74.9 nCPM)
- TLR2: (cell type enriched, 3164.5 nCPM)
- TLR4: (cell type enhanced, 4.4 nCPM)
- TLR5 (toll like receptor 5): (cell type enhanced, 253.1 nCPM)
- TLR6: (cell type enhanced, 1.9 nCPM)
- TLR8 (toll like receptor 8): (cell type enriched, 337.5 nCPM)
- TM6SF1: (cell type enhanced, 114.9 nCPM)
- TMCC1: (cell type enhanced, 1257.0 nCPM)
- TMCC3: (cell type enhanced, 1848.4 nCPM)
- TMED5: (cell type enhanced, 260.5 nCPM)
- TMED8: (cell type enhanced, 230.1 nCPM)
- TMEM119 (transmembrane protein 119): (cell type enhanced, 14.5 nCPM)
- TMEM121B: (cell type enhanced, 11.9 nCPM)
- TMEM127: (cell type enhanced, 222.6 nCPM)
- TMEM131L: (cell type enhanced, 623.6 nCPM)
- TMEM154: (cell type enhanced, 1233.5 nCPM)
- TMEM164: (cell type enhanced, 288.3 nCPM)
- TMEM165: (cell type enhanced, 921.2 nCPM)
- TMEM167B: (cell type enhanced, 133.3 nCPM)
- TMEM169: (cell type enhanced, 14.1 nCPM)
- TMEM170B: (cell type enhanced, 173.1 nCPM)
- TMEM185B: (cell type enhanced, 40.7 nCPM)
- TMEM260: (cell type enhanced, 213.3 nCPM)
- TMEM273: (cell type enhanced, 86.9 nCPM)
- TMEM33: (cell type enhanced, 246.2 nCPM)
- TMEM65: (cell type enhanced, 304.8 nCPM)
- TMEM71: (cell type enhanced, 1033.9 nCPM)
- TMUB2: (cell type enhanced, 111.3 nCPM)
- TMX4: (cell type enhanced, 548.2 nCPM)
- TNFAIP2 (TNF alpha induced protein 2): (cell type enhanced, 442.2 nCPM)
- TNFAIP3: (cell type enhanced, 5955.9 nCPM)
- TNFAIP6: (cell type enhanced, 2232.9 nCPM)
- TNFAIP8: (cell type enhanced, 732.2 nCPM)
- TNFRSF10C (TNF receptor superfamily member 10c): (cell type enriched, 209.4 nCPM)
- TNFRSF1A: (cell type enhanced, 473.5 nCPM)
- TNFRSF1B: (cell type enhanced, 1140.2 nCPM)
- TNFRSF8: (cell type enhanced, 20.2 nCPM)
- TNFRSF9: (cell type enhanced, 12.1 nCPM)
- TNFSF10: (cell type enhanced, 396.7 nCPM)
- TNFSF13B: (cell type enhanced, 419.5 nCPM)
- TNFSF14: (cell type enhanced, 155.5 nCPM)
- TNFSF8 (TNF superfamily member 8): (cell type enhanced, 79.3 nCPM)
- TNIP1: (cell type enhanced, 716.3 nCPM)
- TNPO3: (cell type enhanced, 481.5 nCPM)
- TNRC6B: (cell type enhanced, 1461.0 nCPM)
- TOM1 (target of myb1 membrane trafficking protein): (cell type enhanced, 1088.7 nCPM)
- TOMM40L: (cell type enhanced, 27.4 nCPM)
- TOP1: (cell type enhanced, 1184.4 nCPM)
- TOR1AIP1: (cell type enhanced, 262.1 nCPM)
- TOR1B: (cell type enhanced, 78.4 nCPM)
- TP53INP1: (cell type enhanced, 150.4 nCPM)
- TP53INP2 (tumor protein p53 inducible nuclear protein 2): (cell type enhanced, 102.7 nCPM)
- TPK1: (cell type enhanced, 739.0 nCPM)
- TPM3: (cell type enhanced, 1395.2 nCPM)
- TPM4: (cell type enhanced, 1466.5 nCPM)
- TPRA1: (cell type enhanced, 148.4 nCPM)
- TPST1: (cell type enriched, 2758.4 nCPM)
- TPST2 (tyrosylprotein sulfotransferase 2): (cell type enhanced, 281.3 nCPM)
- TRAF1: (cell type enhanced, 136.8 nCPM)
- TRAF3: (cell type enhanced, 582.3 nCPM)
- TRAF3IP3: (cell type enhanced, 326.2 nCPM)
- TRAPPC14: (cell type enhanced, 19.1 nCPM)
- TRAPPC8: (cell type enhanced, 255.0 nCPM)
- TREM1: (cell type enriched, 1521.3 nCPM)
- TREML2: (cell type enhanced, 75.3 nCPM)
- TREML4: (group enriched, 31.6 nCPM)
- TRIB1: (cell type enhanced, 771.7 nCPM)
- TRIM21: (cell type enhanced, 35.7 nCPM)
- TRIM22: (cell type enhanced, 222.1 nCPM)
- TRIM25: (cell type enhanced, 451.6 nCPM)
- TRIM38: (cell type enhanced, 170.5 nCPM)
- TRIP12: (cell type enhanced, 702.1 nCPM)
- TRMO: (cell type enhanced, 152.4 nCPM)
- TRPM2: (cell type enhanced, 163.7 nCPM)
- TRPM6: (cell type enhanced, 237.8 nCPM)
- TSC22D3 (TSC22 domain family member 3): (cell type enhanced, 1719.0 nCPM)
- TSC22D4: (cell type enhanced, 194.7 nCPM)
- TSG101: (cell type enhanced, 363.7 nCPM)
- TSPAN14: (cell type enhanced, 322.5 nCPM)
- TSPAN2: (cell type enhanced, 169.3 nCPM)
- TSPO: (cell type enhanced, 1551.8 nCPM)
- TTPAL: (cell type enhanced, 114.5 nCPM)
- TUBA1A: (cell type enhanced, 742.8 nCPM)
- TUBA4A: (cell type enhanced, 407.1 nCPM)
- TULP2: (cell type enhanced, 240.2 nCPM)
- TUT7: (cell type enhanced, 1481.7 nCPM)
- TWF2: (cell type enhanced, 16.2 nCPM)
- TXNDC11: (cell type enhanced, 308.7 nCPM)
- TXNIP: (cell type enhanced, 5229.1 nCPM)
- TYK2: (cell type enhanced, 141.2 nCPM)
- TYMP: (cell type enhanced, 409.7 nCPM)
- TYROBP (transmembrane immune signaling adaptor TYROBP): (cell type enhanced, 2394.5 nCPM)
- U2AF1: (cell type enhanced, 33.4 nCPM)
- UBALD2: (cell type enhanced, 399.2 nCPM)
- UBAP1: (cell type enhanced, 2090.3 nCPM)
- UBASH3B: (cell type enhanced, 321.3 nCPM)
- UBE2B: (cell type enhanced, 1754.2 nCPM)
- UBE2D1: (cell type enhanced, 1081.8 nCPM)
- UBE2D3: (cell type enhanced, 1720.8 nCPM)
- UBE2H: (cell type enhanced, 1916.7 nCPM)
- UBE2J1: (cell type enhanced, 523.8 nCPM)
- UBE2R2: (cell type enhanced, 1721.8 nCPM)
- UBLCP1: (cell type enhanced, 149.2 nCPM)
- UBN1: (cell type enhanced, 487.7 nCPM)
- UBR2: (cell type enhanced, 970.5 nCPM)
- UBR4: (cell type enhanced, 514.4 nCPM)
- UBXN2B: (cell type enriched, 908.1 nCPM)
- UIMC1 (ubiquitin interaction motif containing 1): (cell type enhanced, 410.7 nCPM)
- ULK1: (cell type enhanced, 207.8 nCPM)
- UNC13D: (cell type enhanced, 230.6 nCPM)
- UPB1: (cell type enhanced, 50.9 nCPM)
- USB1: (cell type enhanced, 136.2 nCPM)
- USF3: (cell type enhanced, 191.8 nCPM)
- USP10: (cell type enhanced, 577.7 nCPM)
- USP15: (cell type enhanced, 4247.9 nCPM)
- USP3: (cell type enhanced, 1742.1 nCPM)
- USP32: (cell type enriched, 2854.3 nCPM)
- USP4: (cell type enhanced, 497.8 nCPM)
- USP8: (cell type enhanced, 455.8 nCPM)
- USP9X: (cell type enhanced, 982.5 nCPM)
- UTY: (cell type enhanced, 480.0 nCPM)
- VAMP1: (cell type enhanced, 24.8 nCPM)
- VAPA: (cell type enhanced, 981.2 nCPM)
- VASP: (cell type enhanced, 1519.2 nCPM)
- VAV1: (cell type enhanced, 912.5 nCPM)
- VAV3: (cell type enhanced, 1072.1 nCPM)
- VCPIP1 (valosin containing protein interacting protein 1): (cell type enhanced, 161.8 nCPM)
- VCPKMT: (cell type enhanced, 96.0 nCPM)
- VDR: (cell type enhanced, 168.1 nCPM)
- VMP1: (cell type enriched, 5581.6 nCPM)
- VNN1: (group enriched, 1036.7 nCPM)
- VNN2: (cell type enriched, 2013.2 nCPM)
- VOPP1: (cell type enhanced, 397.9 nCPM)
- VPS13B: (cell type enhanced, 1252.2 nCPM)
- VPS18: (cell type enhanced, 79.0 nCPM)
- VPS26A: (cell type enhanced, 298.0 nCPM)
- VPS37B: (cell type enhanced, 316.7 nCPM)
- VPS4B: (cell type enhanced, 356.8 nCPM)
- VPS8: (cell type enhanced, 1316.9 nCPM)
- VPS9D1: (cell type enhanced, 193.3 nCPM)
- VSIR: (cell type enhanced, 1249.4 nCPM)
- VSTM1: (cell type enhanced, 11.6 nCPM)
- WAC: (cell type enhanced, 1114.8 nCPM)
- WAS (WASP actin nucleation promoting factor): (cell type enhanced, 458.1 nCPM)
- WASHC2C: (cell type enhanced, 96.2 nCPM)
- WASHC4: (cell type enhanced, 446.5 nCPM)
- WDFY3: (cell type enhanced, 3004.7 nCPM)
- WDFY4: (cell type enhanced, 133.0 nCPM)
- WDR26: (cell type enhanced, 1159.1 nCPM)
- WDTC1: (cell type enhanced, 166.9 nCPM)
- WIPF1: (cell type enhanced, 1271.5 nCPM)
- WIPF2: (cell type enhanced, 391.9 nCPM)
- WLS: (cell type enhanced, 375.8 nCPM)
- WTAP: (cell type enhanced, 1408.9 nCPM)
- WWC3: (cell type enhanced, 224.9 nCPM)
- WWP2: (cell type enhanced, 748.4 nCPM)
- XKR5 (XK related 5): (cell type enhanced, 3.7 nCPM)
- XKR8: (cell type enhanced, 34.5 nCPM)
- XPO6: (cell type enriched, 2960.1 nCPM)
- XRCC4: (cell type enhanced, 289.5 nCPM)
- XRN2: (cell type enhanced, 513.8 nCPM)
- YIPF1: (cell type enhanced, 98.4 nCPM)
- YIPF4 (Yip1 domain family member 4): (cell type enhanced, 336.4 nCPM)
- YPEL3: (cell type enhanced, 1044.8 nCPM)
- YPEL5: (cell type enhanced, 929.7 nCPM)
- YTHDF3 (YTH N6-methyladenosine RNA binding protein F3): (cell type enhanced, 863.8 nCPM)
- YWHAZ: (cell type enhanced, 1644.3 nCPM)
- ZBED11: (cell type enhanced, 29.4 nCPM)
- ZBP1: (cell type enhanced, 20.1 nCPM)
- ZBTB18: (cell type enhanced, 138.8 nCPM)
- ZBTB34: (cell type enhanced, 63.9 nCPM)
- ZBTB37: (cell type enhanced, 89.8 nCPM)
- ZBTB7B: (cell type enhanced, 77.7 nCPM)
- ZC3H11C: (cell type enhanced, 5.1 nCPM)
- ZC3H18: (cell type enhanced, 204.4 nCPM)
- ZC3H3: (cell type enhanced, 95.1 nCPM)
- ZC3HAV1: (cell type enhanced, 583.1 nCPM)
- ZDHHC17: (cell type enhanced, 300.8 nCPM)
- ZDHHC18: (cell type enriched, 581.8 nCPM)
- ZDHHC20: (cell type enhanced, 1413.4 nCPM)
- ZEB2: (cell type enhanced, 1952.2 nCPM)
- ZFAND3 (zinc finger AN1-type containing 3): (cell type enhanced, 4124.8 nCPM)
- ZFAND6: (cell type enhanced, 917.9 nCPM)
- ZFC3H1: (cell type enhanced, 701.5 nCPM)
- ZFP36: (cell type enhanced, 2521.3 nCPM)
- ZFP69B: (cell type enhanced, 7.8 nCPM)
- ZFYVE16: (cell type enhanced, 483.1 nCPM)
- ZNF106: (cell type enhanced, 457.3 nCPM)
- ZNF117: (cell type enhanced, 112.1 nCPM)
- ZNF143: (cell type enhanced, 183.3 nCPM)
- ZNF148: (cell type enhanced, 648.3 nCPM)
- ZNF18: (cell type enhanced, 28.7 nCPM)
- ZNF200 (zinc finger protein 200): (cell type enhanced, 48.2 nCPM)
- ZNF217: (cell type enhanced, 268.6 nCPM)
- ZNF230: (cell type enhanced, 54.4 nCPM)
- ZNF250: (cell type enhanced, 95.1 nCPM)
- ZNF254: (cell type enhanced, 256.8 nCPM)
- ZNF257: (cell type enhanced, 40.6 nCPM)
- ZNF267: (cell type enhanced, 640.2 nCPM)
- ZNF276: (cell type enhanced, 94.5 nCPM)
- ZNF277: (cell type enhanced, 327.1 nCPM)
- ZNF281: (cell type enriched, 385.3 nCPM)
- ZNF292: (cell type enhanced, 889.2 nCPM)
- ZNF316: (cell type enhanced, 55.2 nCPM)
- ZNF319: (cell type enhanced, 19.7 nCPM)
- ZNF333: (cell type enhanced, 54.7 nCPM)
- ZNF33A: (cell type enhanced, 384.6 nCPM)
- ZNF394: (cell type enhanced, 273.3 nCPM)
- ZNF396: (cell type enhanced, 13.5 nCPM)
- ZNF407: (cell type enhanced, 573.2 nCPM)
- ZNF429 (zinc finger protein 429): (cell type enriched, 489.9 nCPM)
- ZNF438: (cell type enriched, 1433.6 nCPM)
- ZNF467: (cell type enhanced, 133.9 nCPM)
- ZNF516 (zinc finger protein 516): (cell type enhanced, 677.0 nCPM)
- ZNF586: (cell type enhanced, 308.7 nCPM)
- ZNF608: (cell type enhanced, 475.8 nCPM)
- ZNF641: (cell type enhanced, 75.8 nCPM)
- ZNF646: (cell type enhanced, 34.0 nCPM)
- ZNF687: (cell type enhanced, 28.8 nCPM)
- ZNF710: (cell type enhanced, 250.8 nCPM)
- ZNF746: (cell type enriched, 109.4 nCPM)
- ZNFX1: (cell type enhanced, 311.2 nCPM)
- ZRANB1 (zinc finger RANBP2-type containing 1): (cell type enhanced, 276.5 nCPM)
- ZSWIM6 (zinc finger SWIM-type containing 6): (cell type enhanced, 3330.7 nCPM)
- ZYX: (cell type enhanced, 19.1 nCPM)
- ZZEF1: (cell type enhanced, 314.4 nCPM)
